Organism: Xenopus laevis
Source: Gene Ontology annotations
Aspect: molecular function
Evidence codes: IEA electronic annotation; ISS sequence or structural similarity

Genes annotated directly (2):
- slc9d1.L (solute carrier family 9 member D1 L homeolog): enables, IEA
- slc17a7.S (solute carrier family 17 (vesicular glutamate transporter), member 7 S homeolog): enables, ISS

GO term: potassium:proton antiporter activity
Enables the transfer of a solute or solutes from one side of a membrane to the other according to the reaction: K+(in) + H+(out) = K+(out) + H+(in).
Identifier: GO:0015386
Synonyms: potassium:hydrogen antiporter activity
Parent terms: is a solute:potassium antiporter activity; is a metal cation:proton antiporter activity
